# RXRA

Organism: Homo sapiens
Source: Harmonizome dataset Pathway Commons Protein-Protein Interactions
Set type: interacting protein
Association: protein-protein associations from low-throughput or high-throughput protein-protein interaction data
Measurement: association by data aggregation

retinoid X receptor, alpha. Retinoid X receptors (RXRs) and retinoic acid receptors (RARs) are nuclear receptors that mediate the biological effects of retinoids by their involvement in retinoic acid-mediated gene activation. These receptors function as transcription factors by binding as homodimers or heterodimers to specific sequences in the promoters of target genes. The protein encoded by this gene is a member of the steroid and thyroid hormone receptor superfamily of transcriptional regulators. Alternative splicing of this gene results in multiple transcript variants. [provided by RefSeq, May 2014] (NCBI Entrez Gene Database, 6256)

Genes (157):
PPARGC1A, PDHX, NR2E3, JMJD1C, FABP6, ALOX15B, GSK3B, GRIN2B, NR1H3, BRD8, CREBBP, KIF1A, ZNF423, RELA, NCOA1, GRIN2D, SRF, MAPK7, PML, POU2F2, MED25, STAT1, RARA, CTCF, UBC,
GATA2, ITGB3BP, SMAD2, ZNHIT3, GRIP1, ACTN2, MAPK3, NR1H4, CDK1, NCOA3, PRKACA, RAC3, TRIM24, PPARD, NRBF2, CSNK2B, NCOA4, ACVR1B, IGFBP3, TRIM32, RPS6KB1, THRA, CAMK2D, PDHB, TRIP10,
EP300, SMN2, SMARCD3, UBQLN4, ARID5A, DLD, PRKD2, MAPK9, NRIP1, SP1, PLK1, CAMK2A, NR4A2, CLOCK, EDF1, NPAS2, NR1I3, MAPK1, DLG4, TMPRSS3, NSD1, CTNNB1, RARB, TDG, GRIN2C,
MAP2K4, NCOA6, GADD45G, PSMC3IP, BHLHE40, BMAL1, TK1, CDK2, PSMC5, SMARCD1, NCOR2, DNTTIP2, TAF1B, PNRC2, MAPK8, RNF8, GRIN1, NR2F1, NCOA2, FUS, TBP, GRIN2A, GADD45A, TADA3, MECR,
JAZF1, NFKBIB, HDAC3, CAMK2G, NR1I2, RPS6KA6, POU2F1, BHLHE41, AKT1, NR3C2, ESR2, HMGA1, HDAC4, NR2F6, SMARCA4, CHD9, PARP1, VDR, THRB, PKM, PRKCA, PPARA, ZBTB16, NEFL, SRC,
NR4A1, DLAT, ROBO4, MYOD1, CAMK2B, NCOR1, TAF11, AKAP9, CNOT1, MED1, RAD54L2, MED24, RARG, GK, MPG, CASP2, PPARG, COPS2, NR1H2, NR0B2, BCL3, SNW1, NFKB1, PRMT2, ACVR1,
PDHA1, SUMO1, POLR2A, PIK3R1, TRIP4, ESR1, PRKCG

Link: http://www.ncbi.nlm.nih.gov/gene/6256
